chemoattraction of serotonergic neuron axon (GO:0036517)
Mus musculus, miEAA, GO Annotations indirect mature

microRNAs (4):
- mmu-miR-1192
- mmu-miR-146a-5p
- mmu-miR-26a-5p
- mmu-miR-495-3p
